Organism: Schizosaccharomyces pombe
Source: Gene Ontology annotations
Aspect: biological process
Evidence codes: IDA direct assay

Genes annotated directly (1):
- rnh201 (ribonuclease H2 complex subunit Rnh201): involved in, IDA PMID:25106870

GO term: mismatch repair involved in maintenance of fidelity involved in DNA-dependent DNA replication
A mismatch repair process that corrects errors introduced that ensures the accuracy of DNA replication.
Identifier: GO:0070716
Parent terms: is a mismatch repair; part of DNA-templated DNA replication maintenance of fidelity
Child terms with annotated genes: ribonucleotide excision repair (1)
